# 15846300-SuppTable4

Organism: Homo sapiens
Source: Harmonizome dataset GeneSigDB Published Gene Signatures
Set type: PubMedID
Association: gene-PubMedID associations by PubMedID of publication reporting gene signature
Measurement: association by data aggregation

Genes (92):
- ADORA2B (adenosine A2b receptor)
- CDC123 (cell division cycle 123)
- ATF4 (activating transcription factor 4)
- GPX7 (glutathione peroxidase 7)
- TSPAN5 (tetraspanin 5)
- HNRNPDL (heterogeneous nuclear ribonucleoprotein D like)
- FUBP1 (far upstream element binding protein 1)
- EGR3 (early growth response 3)
- ACTL6A (actin like 6A)
- ADAM17 (ADAM metallopeptidase domain 17)
- CLIC3 (CLIC family member 3)
- TGFBR2 (transforming growth factor beta receptor 2)
- PFKM (phosphofructokinase, muscle)
- LMO7 (LIM domain 7)
- TGM2 (transglutaminase 2)
- CDH11 (cadherin 11)
- ZNF83 (zinc finger protein 83)
- SNRPB (small nuclear ribonucleoprotein polypeptides B and B1)
- RRM2 (ribonucleotide reductase regulatory subunit M2)
- SUPT5H (SPT5 homolog, DSIF elongation factor subunit)
- DDX56 (DEAD-box helicase 56)
- EPRS1 (glutamyl-prolyl-tRNA synthetase 1)
- RTL8A (retrotransposon Gag like 8A)
- SATB1 (SATB homeobox 1)
- PHC2 (polyhomeotic homolog 2)
- BMP4 (bone morphogenetic protein 4)
- IL2RB (interleukin 2 receptor subunit beta)
- S100A3 (S100 calcium binding protein A3)
- SPINK1 (serine peptidase inhibitor Kazal type 1)
- ACOT8 (acyl-CoA thioesterase 8)
- TOP1 (DNA topoisomerase I)
- BDNF (brain derived neurotrophic factor)
- PIR (pirin)
- ELF2 (E74 like ETS transcription factor 2)
- CPA1 (carboxypeptidase A1)
- UQCRFS1 (ubiquinol-cytochrome c reductase, Rieske iron-sulfur polypeptide 1)
- CCNE1 (cyclin E1)
- RPS16 (ribosomal protein S16)
- TRAF6 (TNF receptor associated factor 6)
- PCCA (propionyl-CoA carboxylase subunit alpha)
- KRT18 (keratin 18)
- TCF20 (transcription factor 20)
- PLCD1 (phospholipase C delta 1)
- TMCO1 (transmembrane and coiled-coil domains 1)
- CLEC2B (C-type lectin domain family 2 member B)
- CD58 (CD58 molecule)
- PIK3C3 (phosphatidylinositol 3-kinase catalytic subunit type 3)
- DSP (desmoplakin)
- IFI35 (interferon induced protein 35)
- TIMP3 (TIMP metallopeptidase inhibitor 3)
- LAMA5 (laminin subunit alpha 5)
- LAMB2 (laminin subunit beta 2)
- CLIC1 (CLIC family member 1)
- YWHAE (tyrosine 3-monooxygenase/tryptophan 5-monooxygenase activation protein epsilon)
- FOSB (FosB proto-oncogene, AP-1 transcription factor subunit)
- MAPK4 (mitogen-activated protein kinase 4)
- PAK1 (p21 (RAC1) activated kinase 1)
- SP1 (Sp1 transcription factor)
- UVRAG (UV radiation resistance associated)
- CDC37 (cell division cycle 37, HSP90 cochaperone)
- SEPTIN6 (septin 6)
- GPER1 (G protein-coupled estrogen receptor 1)
- PIM1 (Pim-1 proto-oncogene, serine/threonine kinase)
- WT1 (WT1 transcription factor)
- BTG1 (BTG anti-proliferation factor 1)
- TMSB4X (thymosin beta 4 X-linked)
- VDAC1 (voltage dependent anion channel 1)
- CCR1 (C-C motif chemokine receptor 1)
- LTBP3 (latent transforming growth factor beta binding protein 3)
- DAXX (death domain associated protein)
- LTBP2 (latent transforming growth factor beta binding protein 2)
- PPP1R15A (protein phosphatase 1 regulatory subunit 15A)
- TEAD4 (TEA domain transcription factor 4)
- RBM6 (RNA binding motif protein 6)
- KLF6 (KLF transcription factor 6)
- JMJD1C (jumonji domain containing 1C)
- GARS1 (glycyl-tRNA synthetase 1)
- EDN1 (endothelin 1)
- CDKN2C (cyclin dependent kinase inhibitor 2C)
- BOLA1 (bolA family member 1)
- ACTG2 (actin gamma 2, smooth muscle)
- SEPTIN7 (septin 7)
- ELK4 (ETS transcription factor ELK4)
- SLC25A6 (solute carrier family 25 member 6)
- LTA (lymphotoxin alpha)
- SRSF11 (serine and arginine rich splicing factor 11)
- RCN2 (reticulocalbin 2)
- MET (MET proto-oncogene, receptor tyrosine kinase)
- NCOA3 (nuclear receptor coactivator 3)
- MYO5B (myosin VB)
- CXCL8 (C-X-C motif chemokine ligand 8)
- IER2 (immediate early response 2)

Study: PMID:15846300
Link: http://genesigdb.org/genesigdb/signaturedetail.jsp?signatureId=15846300-SuppTable4
